Organism: Sus scrofa
Source: Gene Ontology annotations
Aspect: biological process
Evidence codes: IBA biological aspect of ancestor; IEA electronic annotation; ISS sequence or structural similarity

Genes annotated directly (2):
- ADCYAP1 (adenylate cyclase activating polypeptide 1): involved in, IBA; IEA; ISS
- RAB11A (RAB11A, member RAS oncogene family): involved in, ISS; IEA

Genes annotated directly: involved in, IBA; IEA (6):
PRICKLE1, NEDD4, NCDN, MAP2, ZFYVE27, PTPRM

Genes annotated directly: involved in, IBA (30):
- ADGRF1 (adhesion G protein-coupled receptor F1)
- ALCAM (activated leukocyte cell adhesion molecule)
- ARTN (artemin)
- ATXN10 (ataxin 10)
- CDK16 (cyclin dependent kinase 16)
- DTNBP1 (dystrobrevin binding protein 1)
- FRY (FRY microtubule binding protein)
- GDNF (glial cell derived neurotrophic factor)
- GPM6A (glycoprotein M6A)
- GPRIN1 (G protein regulated inducer of neurite outgrowth 1)
- LONRF2 (LON peptidase N-terminal domain and ring finger 2)
- MAP4 (microtubule associated protein 4)
- NRTN (neurturin)
- PPP1R9B (protein phosphatase 1 regulatory subunit 9B)
- PSPN (persephin)
- PTPRG (protein tyrosine phosphatase receptor type G)
- PTPRK (protein tyrosine phosphatase receptor type K)
- PTPRT (protein tyrosine phosphatase receptor type T)
- PTPRU (protein tyrosine phosphatase receptor type U)
- PTPRZ1 (protein tyrosine phosphatase receptor type Z1)
- RAPGEF6 (Rap guanine nucleotide exchange factor 6)
- RB1 (RB transcriptional corepressor 1)
- SAMD14 (sterile alpha motif domain containing 14)
- STMN1 (stathmin 1)
- STMN2 (stathmin 2)
- STMN3 (stathmin 3)
- STMN4 (stathmin 4)
- STMND1 (stathmin domain containing 1)
- TNXB (tenascin XB)
- VAPA (VAMP associated protein A)

Genes annotated directly: involved in, IEA (34):
- UHMK1 (U2AF homology motif kinase 1)
- ATCAY (ATCAY kinesin light chain interacting caytaxin)
- NTRK1 (neurotrophic receptor tyrosine kinase 1)
- LAMA1 (laminin subunit alpha 1)
- PSD (pleckstrin and Sec7 domain containing)
- BTG2 (BTG anti-proliferation factor 2)
- CAMSAP2 (calmodulin regulated spectrin associated protein family member 2)
- LGI1 (leucine rich glioma inactivated 1)
- EDN1 (endothelin 1)
- EDN2 (endothelin 2)
- IL6 (interleukin 6)
- DIAPH1 (diaphanous related formin 1)
- RASGRF1 (Ras protein specific guanine nucleotide releasing factor 1)
- POU4F1 (POU class 4 homeobox 1)
- EPHA8 (EPH receptor A8)
- CAMSAP3 (calmodulin regulated spectrin associated protein family member 3)
- APOE (apolipoprotein E)
- MAP1B (microtubule associated protein 1B)
- CAMSAP1 (calmodulin regulated spectrin associated protein 1)
- TMEM108 (transmembrane protein 108)
- HDGFL3 (HDGF like 3)
- MICALL2 (MICAL like 2)
- LAMB1 (laminin subunit beta 1)
- EDNRA (endothelin receptor type A)
- MICALL1 (MICAL like 1)
- ULK1 (unc-51 like autophagy activating kinase 1)
- LRP12 (LDL receptor related protein 12)
- L1CAM (L1 cell adhesion molecule)
- AGER (advanced glycosylation end-product specific receptor)
- RAB13 (RAB13, member RAS oncogene family)
- RAPGEF2 (Rap guanine nucleotide exchange factor 2)
- FLRT3 (fibronectin leucine rich transmembrane protein 3)
- ECE1 (endothelin converting enzyme 1)
- TBC1D23 (TBC1 domain family member 23)

Genes annotated directly: involved in, ISS (4):
APP, BLOC1S3, BLOC1S5, NPTXR

Further genes annotated to more specific terms (261):
A0A286ZKY5, A0A8W4FNH7, ABITRAM, ACTB, ACTBL2, ACTE1, ACTL8, ADAM17, AFG3L2, ANKRD27, APLP1, APLP2, APOD, ARHGAP35, ARHGEF25, ARK2C, ATOH1, ATOH7, ATP9A, B4GALT5, B4GALT6, BDNF, BHLHA15, BHLHE22, BHLHE23,
BMP7, BOC, BRSK1, BRSK2, BTBD3, C5H12orf57, C9orf72, CAMK2A, CCK, CD3E, CDC25C, CDC42, CDK5R1, CDK5R2, CDKL3, CELSR3, CHL1, CHN1, CHRNA7, CLRN2, CNTN1, CNTN4, CNTN5, CNTN6, CNTNAP1,
CPNE1, CRTAC1, CSF1R, CSPG5, CTNNB1, CTNND2, CTTN, CXCL12, CYFIP1, CYFIP2, DAB2IP, DAG1, DBNL, DCC, DCLK1, DOCK10, DOCK7, DRAXIN, DSCAM, DSCAML1, EFNA1, EFNA2, EFNA3, EFNA4, EFNA5,
EFNB1, EFNB2, EPHA10, EPHA4, EPHA5, EPHA6, EPHA7, EPHB1, EPHB2, EPHB3, EPHB6, EVL, FLRT1, FOXB1, FZD3, GHRL, GPM6B, GPR37, HMCN2, IFT88, IMPACT, ISL1, ISL2, KIF20B, KIF5C,
KIFBP, KLK8, LAMA2, LAMA5, LAMB2, LAMB3, LAMB4, LAMC1, LAMC2, LAMC3, LHX1, LLPH, LOC100515559, LRP2, LRRK2, LST1, MAP1A, MAP1S, MAP6, MAPK8IP2, MEF2A, MEGF9, MPDZ, MYCBP2, MYO16,
MYO3B, MYOT, NCAM1, NEFH, NELL2, NEO1, NEUROD1, NEUROD2, NEUROD4, NEUROD6, NEUROG1, NEUROG2, NEUROG3, NEXN, NFASC, NFIB, NGF, NPR2, NPTX1, NRCAM, NREP, NRN1, NRN1L, NRP1, NRP2,
NTF3, NTF4, NTN1, NTN3, NTN4, NTN5, NTNG1, NTNG2, NYAP1, NYAP2, OLIG1, OLIG2, OLIG3, OMG, OTX2, PACSIN1, PAFAH1B1, PAPLN, PLPPR4, PLS1, PLXNA1, PLXNA3, PLXNA4, PLXNB1, PPP1R12A,
PPP1R12C, PPP1R8, PTK7, PTN, PTPRO, PTPRV, RAB3A, RAC3, RIC1, ROBO1, ROBO2, ROBO3, RSL1D1, RTN4, RYK, SCARF1, SCN11A, SDC2, SEMA3A, SEMA3B, SEMA3C, SEMA3D, SEMA3E, SEMA3F, SEMA3G,
SEMA4A, SEMA4B, SEMA4C, SEMA4D, SEMA4G, SEMA5A, SEMA5B, SEMA6A, SEMA6B, SEMA7A, SGK1, SHANK1, SHTN1, SLC12A5, SLIT1, SLIT2, SLIT3, SLITRK1, SLITRK2, SLITRK3, SLITRK4, SLITRK5, SLITRK6, SMO, SOD1,
SPAST, SPG11, SPTBN4, SRGAP2, SSNA1, STK11, SZT2, TAOK2, TENM1, TENM2, TENM3, TENM4, TMEM106B, TRAPPC4, TRIM46, TRIO, TSC22D4, TSKU, TUBB3, TUNAR, ULK2, UNC5B, UNC5C, UNC5D, USP33,
USP9X, VANGL2, VASP, VEGFA, VPS54, WHRN, WNT5A, WNT7A, ZDHHC17, ZNF365, ZPR1

GO term: neuron projection development
The process whose specific outcome is the progression of a neuron projection over time, from its formation to the mature structure. A neuron projection is any process extending from a neural cell, such as axons or dendrites (collectively called neurites).
Identifier: GO:0031175
Parent terms: is a plasma membrane bounded cell projection organization; part of neuron development
Child terms with annotated genes: dendrite development (40); neuron projection regeneration (5); neuron projection morphogenesis (239); inner ear receptor cell stereocilium organization (8); dendritic spine morphogenesis (8); axon development (209); neuron projection guidance (128); neuron projection fasciculation (7)
